Protobothrops tokarensis: curated Gene Ontology annotations
Source: UniProt-GOA
Evidence codes: EXP inferred from experiment

extracellular region (cellular component, GO:0005576)
- P0DJM7 (Basic phospholipase A2 Pto-N6): located in, EXP PMID:15032748
